# PMC3399091 F1

Organism: Homo sapiens
Source: Enrichr library PFOCR Pathways 2023
Set type: genes read from a pathway figure of a published paper
Resource: https://pfocr.wikipathways.org/

Genes (9):
RAF1, DLC1, ARPC1B, PCBP1, CDK5, PAK1, BAD, FLNA, STMN1

Study: PMC3399091
